Organism: Homo sapiens
Source: HumanCyc, ConsensusPathDB

Genes (1):
AASDHPPT

Pathway: acyl carrier protein metabolism
